Gene list: PMC10903154__F1
Species: Homo sapiens
Database: Harmonizome dataset PFOCR Pathway Figure Associations 2024
Description: Hippo signaling pathway and its network (Pathway Figure Optical Character Recognition, )
Study: PMC10903154
Link: https://pfocr.wikipathways.org/figures/PMC10903154__F1.html
Set type: pathway
Association: protein-pathway associations extracted from figures in published literature
Measurement: association by literature curation

Genes (10):
AREG, LATS1, LATS2, MOB1A, MOB1B, MST1, MYC, NF2, RUNX2, SAV1
